Curated Gene Ontology annotations of one organism
Evidence codes: EXP inferred from experiment; IDA direct assay

potassium channel inhibitor activity (molecular function, GO:0019870)
- P84777 (Potassium channel toxin alpha-KTx 15.6): enables, IDA PMID:15369825

toxin activity (molecular function, GO:0090729)
- P84777: enables, IDA PMID:15369825

extracellular region (cellular component, GO:0005576)
- Q0GY44 (Potassium channel toxin Tdi-beta-KTx): located in, EXP PMID:17141373
- Q0GY43 (Potassium channel toxin TdiKIK): located in, EXP PMID:16705749
- P0C1X5 (Potassium channel toxin alpha-KTx 18.2): located in, EXP PMID:16705749
- P84777: located in, IDA PMID:15369825
- P0CF39 (Bactridin-1): located in, EXP PMID:19540868
- P0C1X7 (Ardiscretin): located in, EXP PMID:15033324
- P0C1X6 (Potassium channel toxin alpha-KTx 18.3): located in, EXP PMID:16705749
- P0CF37 (Bactridin-2): located in, EXP PMID:19540868

venom-mediated inhibition of voltage-gated potassium channel activity (biological process, GO:0044562)
- P84777: involved in, IDA PMID:15369825
- P59925 (Potassium channel toxin alpha-KTx 4.3): involved in, IDA PMID:10452547

venom-mediated suppression of platelet aggregation (biological process, GO:0044477)
- P84777: involved in, IDA PMID:21322750

Organism: Tityus discrepans
